DNA geometric change (GO:0032392)
Rattus norvegicus, miEAA, GO Annotations indirect mature

microRNAs (1):
- rno-miR-141-3p
